dilated cardiomyopathy 1I
Homo sapiens, Alliance of Genome Resources disease annotations

A dilated cardiomyopathy that has material basis in mutation in the DES gene on chromosome 2q35.

Identifier: DOID:0110431
Synonyms: CMD1I
Parent terms: is a monogenic disease; is a dilated cardiomyopathy
Evidence codes: IAGP association of genotype and phenotype; IEA electronic annotation

Associated genes (1):
- DES (desmin): implicated via orthology, IEA based on Des (Mmu) | implicated, IAGP
